ubiquitin protein ligase activity
Pseudomonas aeruginosa PAO1, Gene Ontology annotations

Catalysis of the transfer of ubiquitin to a substrate protein via the reaction X-ubiquitin + S = X + S-ubiquitin, where X is either an E2 or E3 enzyme, the X-ubiquitin linkage is a thioester bond, and the S-ubiquitin linkage is an amide bond: an isopeptide bond between the C-terminal glycine of ubiquitin and the epsilon-amino group of lysine residues in the substrate or, in the linear extension of ubiquitin chains, a peptide bond the between the C-terminal glycine and N-terminal methionine of ubiquitin residues.

Identifier: GO:0061630
Synonyms: protein ubiquitination activity; ubiquitin ligase activity
Parent terms: is a ubiquitin-protein transferase activity; is a ubiquitin-like protein ligase activity
Aspect: molecular function
Evidence codes: IEA electronic annotation

Genes annotated directly (1):
- PA4368 (hypothetical protein): enables, IEA
